Organism: Homo sapiens
Source: Enrichr library HMDB Metabolites
Set type: enzymes and proteins linked to a metabolite
Resource: http://www.hmdb.ca/downloads

Genes (24):
ACADSB, CYP19A1, CYP1A1, CYP1A2, CYP1B1, CYP2A13, CYP2A6, CYP2A7, CYP2B6, CYP2C19, CYP2C8, CYP2C9, CYP2D6, CYP2E1, CYP2F1, CYP2J2, CYP2S1, CYP3A4, CYP3A43, CYP3A5, CYP3A7, CYP4B1, CYP4X1, CYP4Z1

Gene set: Valproic acid (HMDB01877)
